Organism: Mus musculus
Source: miEAA, miRTarBase mature

microRNAs (4):
mmu-miR-181a-5p, mmu-miR-19b-3p, mmu-miR-30e-5p, mmu-miR-669f-3p

microRNA set: Lemd3
